Organism: Xenopus tropicalis
Source: Gene Ontology annotations
Aspect: molecular function
Evidence codes: IBA biological aspect of ancestor; IEA electronic annotation; ISS sequence or structural similarity

Genes annotated directly (4):
- setd7 (SET domain containing (lysine methyltransferase) 7): enables, IEA; ISS
- mettl21a (methyltransferase 21A, HSPA lysine): enables, ISS; IEA; IBA
- setd6 (SET domain containing 6): enables, IEA; ISS; IBA
- eef1akmt3 (EEF1A lysine methyltransferase 3): enables, ISS; IEA; IBA

Genes annotated directly: enables, IEA; IBA (4):
antkmt, atpsckmt, eef1akmt1, eef1akmt2

Genes annotated directly: enables, IEA (8):
- kmt5a (lysine methyltransferase 5A)
- setd4 (SET domain containing 4)
- ehmt1
- ehmt2
- smyd2 (SET and MYND domain containing 2)
- setd2 (SET domain containing 2)
- ash1l (ash1 (absent, small, or homeotic)-like)
- XB5913776

Genes annotated directly: enables, IBA (6):
eef2kmt, eef1akmt4, mettl13, vcpkmt, LOC100496633, etfbkmt

Further genes annotated to more specific terms (25):
dot1l kmt2a smyd3 setd1b setdb1 LOC116406437 suv39h2 setdb2 kmt2b setd1a nsd2 kmt5c kmt5b kmt2d smyd5 kmt2c setd3 suv39h1 smyd1 nsd1 ezh2 camkmt ezh1 nsd3 prdm6

GO term: protein-lysine N-methyltransferase activity
Catalysis of the transfer of a methyl group from S-adenosyl-L-methionine to the epsilon-amino group of a lysine residue in a protein substrate.
Identifier: GO:0016279
Synonyms: protein (lysine) methyltransferase activity; protein lysine methylase activity
Parent terms: is a protein methyltransferase activity; is a lysine N-methyltransferase activity
Child terms with annotated genes: calmodulin-lysine N-methyltransferase activity (1); histone H3K79 methyltransferase activity (1); histone H4K20 methyltransferase activity (6); histone H3K4 methyltransferase activity (14); histone H3K9 methyltransferase activity (6); histone H3K36 methyltransferase activity (10); histone H3K27 methyltransferase activity (3)
